epoxide metabolic process
Gallus gallus, Gene Ontology annotations

The chemical reactions and pathways involving epoxides, compounds in which an oxygen atom is directly attached to two adjacent or non-adjacent carbon atoms of a carbon chain or ring system; thus cyclic ethers.

Identifier: GO:0097176
Synonyms: epoxide metabolism
Parent terms: is a metabolic process
Child terms with annotated genes: leukotriene A4 metabolic process (1)
Aspect: biological process
Evidence codes: IBA biological aspect of ancestor; IEA electronic annotation

Genes annotated directly (2):
- EPHX1L (epoxide hydrolase 1 like): involved in, IBA
- EPHX2 (epoxide hydrolase 2): involved in, IEA

Further genes annotated to more specific terms (1):
ALOX5
